# regulation of gene silencing by mirna

Organism: Homo sapiens
Source: Harmonizome dataset GO Biological Process Annotations
Set type: biological process
Association: gene-biological process associations from curated gene annotations
Measurement: association by literature curation

Any process that modulates the rate, frequency, or extent of the downregulation of gene expression through the action of microRNAs (miRNAs), endogenous 21-24 nucleotide small RNAs processed from stem-loop RNA precursors (pre-miRNAs). Once incorporated into a RNA-induced silencing complex (RISC), miRNAs can downregulate gene expression by either of two posttranscriptional mechanisms: mRNA cleavage or translational repression. (Gene Ontology, GO_0060964)

Genes (10):
AJUBA, LIN28A, BCDIN3D, DND1, TRIM71, LIMD1, POU5F1, TNRC6C, TGFB1, WTIP

Link: http://amigo.geneontology.org/amigo/term/GO:0060964
